Organism: Danio rerio
Source: Gene Ontology annotations
Aspect: biological process
Evidence codes: IMP mutant phenotype

Genes annotated directly (1):
- gbp4 (guanylate binding protein 4): acts upstream of or within, IMP PMID:27363812

GO term: neutrophil-mediated killing of bacterium
The directed killing of a bacterium by a neutrophil.
Identifier: GO:0070944
Synonyms: neutrophil mediated killing of bacterium
Parent terms: is a neutrophil-mediated killing of symbiont cell; part of defense response to bacterium
